regulation of bacterial-type flagellum-dependent cell motility
Pseudomonas aeruginosa PAO1, Gene Ontology annotations

Any process that modulates the frequency, rate or extent of bacterial-type flagellum-dependent cell motility.

Identifier: GO:1902021
Synonyms: regulation of bacterial-type flagellum cell motility; regulation of flagellin-based flagellar cell motility
Parent terms: is a regulation of cell motility
Regulates: regulates bacterial-type flagellum-dependent cell motility
Child terms with annotated genes: negative regulation of bacterial-type flagellum-dependent cell motility (13)
Aspect: biological process
Evidence codes: IBA biological aspect of ancestor; IMP mutant phenotype

Genes annotated directly (3):
- PA4857 (hypothetical protein): involved in, IMP PMID:26858696
- fleQ (transcriptional regulator FleQ): involved in, IMP PMID:14617143; IMP PMID:9287015
- fliN (flagellar motor switch protein FliN): involved in, IBA

Further genes annotated to more specific terms (13):
- PA0169 (hypothetical protein)
- algU (RNA polymerase sigma factor AlgU)
- PA3177 (hypothetical protein)
- PA5487 (hypothetical protein)
- PA4843 (two-component response regulator)
- PA3343 (hypothetical protein)
- PA0290 (hypothetical protein)
- PA1107 (hypothetical protein)
- wspR (two-component response regulator)
- PA1851 (hypothetical protein)
- amrZ (alginate and motility regulator Z)
- PA4332 (hypothetical protein)
- PA2870 (hypothetical protein)
